rRNA methylation (GO:0031167)
Danio rerio, FishEnrichr library GO Biological Process 2018

Set type: genes annotated to a Gene Ontology biological process

Genes (12):
dimt1l emg1 fbl ftsj3 mettl15 mettl16 nop2 nsun3 nsun4 nsun5 tfb1m tfb2m
